GO term: deaminated glutathione amidase activity
Species: Macaca mulatta
Database: Gene Ontology annotations
Description: Catalysis of the reaction: N-(4-oxoglutarate)-L-cysteinylglycine + H2O = 2-oxoglutarate + L-cysteinylglycine.
Identifier: GO:0110050
Parent terms: is a hydrolase activity, acting on carbon-nitrogen (but not peptide) bonds, in linear amides
Aspect: molecular function
Evidence codes: IEA electronic annotation

Genes annotated directly (1):
- NIT1 (nitrilase 1): enables, IEA
